# AAGGUGC

Organism: Sus scrofa
Source: miEAA, miRBase Seed family mature

microRNAs (2):
ssc-miR-18a, ssc-miR-18b
